# Kidney_Grigo08_21genes

Organism: Homo sapiens
Source: GeneSigDB
Tissue: Kidney
Study organism: Human
Platform: affy_U133Plus2
Source paper: PMID 18163890, Table31

Table 3 Proliferation upon esiRNA knock-down of genes up-regulated by HNF4alpha  final validation. The fold change of gene expression is the average of the cell lines  HNF4alphawt 1 and wt 4  as determined in the microarray analysis. Rescue of HNF4alpha induced inhibition of cell proliferation after application of the esiRNA is given as the average SD from three independent assays performed in triplicate. The p-values given are based on Student?s t-test by comparing the results obtained in transfections with tomato esiRNA. Examples given in Figure 4 are included. *Genes up-regulated by HNF4a (our data) and down-regulated in RCC samples (Lenburg et al.  2003). The genes are listed with increasing p-values.increasing p-values.

Genes (19):
- SELENOP (selenoprotein P)
- MAP3K11 (mitogen-activated protein kinase kinase kinase 11)
- SMARCE1 (SWI/SNF related BAF chromatin remodeling complex subunit E1)
- NELL2 (neural EGFL like 2)
- EPHX2 (epoxide hydrolase 2)
- GAB1 (GRB2 associated binding protein 1)
- ICAM3 (intercellular adhesion molecule 3)
- ALDH6A1 (aldehyde dehydrogenase 6 family member A1)
- EFHD1 (EF-hand domain family member D1)
- WT1 (WT1 transcription factor)
- CCNH (cyclin H)
- PROS1 (protein S)
- DSC2 (desmocollin 2)
- ANK3 (ankyrin 3)
- TGFA (transforming growth factor alpha)
- CDKN1A (cyclin dependent kinase inhibitor 1A)
- MME (membrane metalloendopeptidase)
- ELF1 (E74 like ETS transcription factor 1)
- BPHL (biphenyl hydrolase like)
